Organism: Danio rerio
Source: Gene Ontology annotations
Aspect: biological process
Evidence codes: IEA electronic annotation

Genes annotated directly (2):
- ago3a (argonaute RISC catalytic component 3a): involved in, IEA
- ago3b (argonaute RISC catalytic component 3b): involved in, IEA

Further genes annotated to more specific terms (6):
- ccl25b (C-C motif chemokine ligand 25b)
- klf6a (KLF transcription factor 6a)
- ptpn6 (protein tyrosine phosphatase non-receptor type 6)
- sart3 (spliceosome associated factor 3, U4/U6 recycling protein)
- slc20a1b (solute carrier family 20 member 1b)
- tpd52 (tumor protein D52)

GO term: regulation of stem cell proliferation
Any process that modulates the frequency, rate or extent of stem cell proliferation. A stem cell is a cell that retains the ability to divide and proliferate throughout life to provide progenitor cells that can differentiate into specialized cells.
Identifier: GO:0072091
Parent terms: is a regulation of cell population proliferation
Regulates: regulates stem cell proliferation
Child terms with annotated genes: regulation of hematopoietic stem cell proliferation (6); positive regulation of stem cell proliferation (1)
